# Npcs, Spinal cord

Organism: Homo sapiens
Source: singleCellBase
Tissue: Spinal cord

Markers, PMID 32380268 (3):
- MKI67 (marker of proliferation Ki-67)
- SOX1 (SRY-box transcription factor 1)
- SOX2 (SRY-box transcription factor 2)

Papers: Characterization of Human iPSC-derived Spinal Motor Neurons by Single-cell RNA Sequencing
